# neuron projection

Organism: Mus musculus
Source: miEAA, miRPathDB GO Cellular component mature

microRNAs (9):
mmu-miR-208a-3p, mmu-miR-1224-5p, mmu-miR-3080-3p, mmu-miR-208b-3p, mmu-miR-1191b-3p, mmu-miR-7650-3p, mmu-miR-653-5p, mmu-miR-27a-5p, mmu-miR-3964
